Factor: WDR5 (WD repeat domain 5) (part 5 of 5)
Species: Homo sapiens
Database: GTRD 20.06
Method: at least one ChIP-seq meta-cluster of the factor in the promoter, -1000 to +100 bp from the transcription start site

Bound genes, continued:
LMOD1, MARCHF5, NPAT, SIPA1L2, TSEN54, HMGCR, SPEN-AS1, DERL1, NUDT21, ENSG00000259630, LYAR, TRAPPC5, GALNS, USP49, ROCK1P1, KLHDC8B, DARS1-AS1, PSMD11, DHTKD1, ERAL1, ARL15, AFAP1L1, CTSB, MIR3912, MED14,
OGFR, GAPDH, ZNF595, ENSG00000253477, LMNA, PCDH7, MIR6720, ZNF792, ACAA1, ENSG00000177337, NEK9, STRN4, ORC4, PSME4, ENSG00000267002, SP5, ZNF879, DERL2, DIRAS1, ENSG00000271888, NDUFB8, RGS10, GPR108, WDTC1, LOC100419318,
BRK1, FASTKD1, PUM1, SLC25A32, SPOUT1, EGFR, TSC2, AC136475.7, MIR3143, TMEM65, ENSG00000275559, LOC124907725, ENSG00000269307, NT5DC4, WDR74, NUDT1, CDC40, HSP90B1, NDUFAF8, SNX7, AC105137.2, AC010913.1, FAM86EP, PRKAR1A, TTC39C,
LYSMD1, ENSG00000228201, AGGF1, HPSE, ENO1, ENSG00000271576, UBR2, ENSG00000246877, MALAT1, ENSG00000280129, MBD6, TMEM97, SLC17A8, HDAC5, AC098850.2, RPL17-C18orf32, ABCB10, TMEM143, ATP6V1H, SLC61A1, HNRNPL, FRG1CP, KCNQ4, CARS1, ENSG00000259788,
ENSG00000224086, FYRD1, SEC14L5, PPWD1, ZNF19, NR1D1, URI1, EIF5, TAF4B, GTF2E1, TCTN2, NADSYN1, PLA2G15, ZBTB3, SNRPF, SNORD46, LAMTOR4, MDH1B, RNF213-AS1, H1-0, ENSG00000267321, LERFS, PRELID3B, COG1, DLX1,
RING1, ENSG00000277142, FRYL, CD55, ZSCAN12, ZNF417, ARID1A, CETN3, ENSG00000273004, C8orf76, TMEM156, SPDL1, AL080276.2, LMBR1L, STUM, ACTR2, GHR, TMPO, SLC39A13, SF3A1, KLC4, RNFT1-DT, KAT6A, MIR3153, DGCR2,
BLMH, ZNF221, ZNF563, PPP2CA, SIX2, AL590787.1, RBM4B, TRIM45, DEXI, KNTC1, MAST4, RHEB, SLC16A3, TRIM16, RAD18, GEMIN2, EME2, USP28, LINC01837, CYTH1, TMCC1, ALKBH7, ENSG00000224672, STAT4-AS1, SEPTIN7P13,
AUP1, CORO7-PAM16, ZKSCAN8, DTD1, TUBB, BMS1, GRK5, NSD1, STRIP2, PTRHD1, RLF, AZGP1P2, SERINC4, ENSG00000249846, HMX3, ENSG00000251535, AC027575.2, SAPCD2, NUDCD3, ENSG00000254678, MAP3K6, UNC13D, TRIM7, RGS5, MAFA,
RUNDC1, A1BG-AS1, PPA1, PLCH1, GPN2, ENSG00000258120, CCDC38, SMNDC1, ANP32E, URGCP, COMMD5P1, ENSG00000278986, TMOD2, AC023389.1, MEX3B, QTGAL, GRSF1, FBXO43, ALDH6A1, REEP1, PRKACA, RN7SL464P, NCAPG2, FANCG, PXMP4,
GAS1RR, CKS2, RNF135, RNU5B-1, RPS27L, AP1AR, LINC02997, TRDMT1, EOLA2, SRR, CXCL3, ITFG2, CLMN, EXPH5, ENSG00000224078, ABCA17P, JAK2, AC009951.5, ENSG00000223725, SPRYD4, SNF8, FERMT3, KATNB1, RPS6KB2, EEF1AKMT3,
RALGAPB, CAMTA1, GFER, VPS13A-AS1, LYRM2, ENSG00000197912, LINC02739, DNAJB1, HASPIN, XPO6, ACP6, KAT8, IFT22, ZNF696, ENSG00000256943, UBE4A, SPTLC2, MGRN1, MRPS28, AURKC, KIF18B, KCNQ1OT1, NCOA1, DEPDC7, HSPA4L,
IPO13, POLR3H, TUT4, C2CD3, MRC2, ZMAT3, TRIM9, HSPA2, HCG18, MSANTD2, ATPAF1, CARF, MYCBPAP, FOXP2, DYNC2I2, RGS9BP, ZNF18, SNAPIN, CNGA1, PPP3CA, EMC4, PRMT7, AC027682.6, ENSG00000268230, FLVCR1,
NEK7, SUOX, ELOA, HMGB2, DOK1, GOLGA8A, BLOC1S3, ZNF484, AL008635.1, RNF111, SLC6A12, AC008115.1, MED4, KHDRBS3, SPAG16, XAB2, EEF1A1, MMD, LINC01128, FKRP, FRMD4B, ARRDC1, BSDC1, TLK2, UBE2C,
FRG1HP, RTCB, LOC389199, SEC22C, NDUFV3, ENSG00000263293, ABHD6, ZNF26, AC008608.2, FSAF1, CIZ1, STK4-DT, RDH10-AS1, CMTM3, NFYC, AFF1, VPS33A, DPP6, RNU6-9, KHDRBS2, ZDHHC23, ENSG00000231881, AL592295.4, DGAT1, CTSD,
DNAAF8, ATXN3, RIBC2, RAPGEF1, PCSK4, AC074050.2, DNAH14, TBC1D5, CEP57, ENSG00000223419, ENSG00000258311, EGLN1, ABL2, SPDYC, XPO4, NMD3, HLTF, MIR6737, PSAT1, SKP1, RANBP3-DT, REEP4, ENSG00000227803, MED13L, MPLKIP,
ZYG11A, TIMM50, ENSG00000262304, TLE4, ACAT2, AC136475.5, GAB2, MAP3K2, RASA1, ANKRD28, PDHB, KLHL36, GTF3C2-AS2, CALM2, CDC37L1-DT, CDC42BPB, MIR451B, UBR4, ENSG00000235924, NSMCE2, ACAP3, CDK5RAP3, ASCC2, TGIF1, USO1,
SIGIRR, FBXO31, FKBP10, TNFAIP8, ZNF425, AC009118.1, EPOR, ENSG00000255663, CUTC, BTN3A2, CDC42SE1, AL133551.1, SULT6B1, CD99P1, CYP39A1, IBA57, PTDSS1, FAM131B-AS2, ALG6, ENSG00000271040, XRCC5, BBC3, AL645939.4, MIMS1, BAG5,
AC145285.3, EHD4, CENPQ, UBA2, NAPRT, ENSG00000224616, ACBD3, AC079313.2, CLN8-AS1, RPL22, NPM2, GNPDA2, DGKZ, GNA11, MPHOSPH10P1, AC007881.3, ENSG00000197943, SDHD, CDK5R2, OR6C74, BCAS3, POLR3C, PDCD2, BRMS1, GMFB,
SPEF2, ELOC, OSER1, ENSG00000266910, GRK6, VCL, LRIG3, BRD2, ARPC5, MTHFSD, SDAD1P1, KXD1, IP6K2, FAM53A, AL049597.2, MIA3, TPD52L1, UQCC6, CNOT6, TNFRSF10D, ENSG00000271474, NECAP2, ENSG00000272502, RPS27, CRTAP,
IL6ST-DT, MRPS12, SLC35C1, RYR3-DT, PAQR8, CLIC1, PPP1R2, TCF12, TNRC6B, GNL1, HNRNPF, TMEM120A, ENGASE, SRPK2, CLPX, ENSG00000248861, ENSG00000260874, NCOR1, AKT2, CCDC174, TRAP1, WRAP73, RPS5, SNORD60, HOXA1,
RBM23, ANTKMT, SMG5, CSNK1D, AL356608.1, TBL1X, STAG3L4, RABGAP1L, ARHGEF39, ENSG00000237499, HADHB, ALKBH6, PSMA1, SLC12A6, PANX1, PLEKHM1P1, LOC389602, PPP1R14B-AS1, MINDY1, ENSG00000269945, EIF5B, MIR1538, AUTS2, BCAT1, LARP6,
GKAP1, TRABD, RPL8, SLC9A5, LINC02018, IFT88, ENSG00000279075, ENSG00000251298, RNF181, KCNN4, ITGB2, CFAP299, PTDSS2, ALG2, AL133240.1, PPT2, AL035427.1, WTAP, MCM10, ENSG00000280097, SLC30A9, ATG13, GCNT1, MLH1, SBNO1,
BICRA, ATP13A4, CCDC39-AS1, ARMC5, AC000035.1, MAPRE2, MZT2A, ENSG00000232065, SUPT6H, FYN, CASP8, SNORA9, SSBP4, TXNDC12, CCT6B, UBE2D2, TMEM198, GCFC2, VPS8, CSE1L-DT, DSN1, RAB3B, ZNF518A, B4GALNT1, PCP4L1,
STK11, UBB, SLC37A2, LONRF3, UQCC4, MYO9A, PSMD1, C10orf95-AS1, MED10, LNP1, ENSG00000279689, ATP2A1, DUSP6, FAM222B, YIPF6, TALDO1, SPAG1, LOC105370802, TFDP1, SRGAP2C, SNX2, AC083880.1, ENSG00000255139, POLR2E, ERAP1,
PYGL, ENSG00000273734, LYPLA1, SEC11A, AL133467.2, TRMT112, HSP90AB1, ENSG00000234680, FDFT1, RPF2, LOC105371240, AKAP8L, TLCD4-RWDD3, CNTRL, GMDS-DT, CDC42SE2, LINC00853, ABI3, ATP2C1, COMMD6, ENSG00000267764, CRELD1, RSPO2, SSX1, RAB35,
GFM2, ENSG00000259577, AC020922.4, ATG9A, PNPO, ZNF430, CEP83, AC010336.1, ENSG00000215067, PTBP3, NPRL3, ZNF626, CLP1, TRIM33, FAM135A, TTC23L-AS1, CTU2, P3H2-AS1, AL138762.1, FOXA1, C21orf58, EMG1, GRK4, PIP5KL1, TMEM14C,
LARS1, CGB7, FAM241A, PDPR2P, RRM1, MICU3, ZFYVE26, RRAS2, ARMH3, ENSG00000281348, RPS20P33, LINC00612, SUCLG2, KCNIP2-AS1, MMS22L, DOHH, TFAP2A, TPGS2, SZT2, ENSG00000228393, AC145207.7, LY75, STX12, NECAB2, RAB18,
SHFL, XRCC6, PIP4P2, TRPT1, RNA5SP128, STX5, PLAGL2, CACUL1, SUCLA2, CEP83-DT, TSTD3, SMARCE1, AP2A2, POU6F1, ADGRA2, SRPRB, PRSS8, ITGA2, NEK4, STAG1-DT, NDUFA8, GANC, MRPL43, CYB5D2, B4GAT1,
ZSCAN16, L2HGDH, AKAP1, ENSG00000232727, TRIAP1, CTSF, MAP3K7, TEX261, UBAC2-AS1, SCIN, RESF1, ENSG00000254791, GRWD1, AASDHPPT, AC242426.3, CDC25C, NFE2L2, NAALADL2, SORBS2, UBXN2A, RNF103, MIIP, SNORD101, RRAGC, PPP1CA,
AL645608.8, POC1B-GALNT4, RBM43, FGF14-AS2, ZNF165, ARGLU1, ENSG00000269787, MIR193A, C4orf36, KIF3A, TP53INP1, PIGV, ZFTRAF1, PHAX, ENSG00000256500, MTCL2, ENSG00000274798, PDE1B, SGO1, AC051619.8, WIPF2, KHSRP, ATAT1, ENSG00000227946, BTBD6,
STK24, SEC24B-AS1, EEF2K, RNU5F-1, OSR2, CCDC159, CAMLG, AL139099.4, ELP6, CREB3L4, AL354892.1, ENSG00000283108, ARHGEF18, USP46-DT, KLF16, NDUFB3, BRI3, CAPSL, SMG6, YY1, ENSG00000278337, RPL27, PAQR4, IDS, RASSF1-AS1,
ENSG00000280778, DOLK, ENSG00000252537, MICAL2, NOC3L, IGSF6, PAXIP1-DT, SLC35F2, TMEM147-AS1, PFDN4, RAB3A, RPL7A, GLA, SOD2, ATP5ME, EPHX2, FAM86JP, LOC124901355, CUL3, NPTN, MIR4479, PRPF6, RNU2-37P, ING2-DT, LRIG2-DT,
SLK, ZNF487, WASL, ANKRD24, FCER2, MBP, SNAI1, ENSG00000248275, MOCS3, BRF2, SYT6, GNB1, CNBD2, QRSL1, MLF2, LETMD1, FLG-AS1, SLC1A3, SRD5A1, ANKRD13C-DT, VTRNA1-1, BCKDHA, HACD2, ENSG00000260521, FBXO42,
FIZ1, MCM9, ABTB1, SLIT2, MTBP, FAAP24, GNB1-DT, KCNS3, CCT8, ENSG00000228801, GRAMD1C, CDC20, SNHG11, AP2A1, H2BC17, LOC124904039, KATNA1, ABL1, PSMD7-DT, ALDH3A2, SLC29A1, MYL6B, PSMG3-AS1, RPL9, ZNF510,
ABHD3, SLC44A2, PIN4, MRM3, SUGT1P4-STRA6LP, CMTR1, GGTA1, GRHL3, SENP7, CENPP, TMEM217, ENSG00000228616, FAM120C, ENSG00000215146, EIF4EBP2, AL136301.1, ZNF576, CISH, STX5-DT, RREB1, MACROH2A1, HAT1, PEAK1, SH3RF1, DVL2,
DARS1, PEX3, INPP5K, SLC7A5, LEMD3, RAP2C-AS1, FREM2, CALR3, TTC7B, MARCHF8, DELE1, CPSF6, HPS3, AL353708.1, ARMCX3, ENSG00000278773, PAFAH2, NEO1, SLC31A2, ARHGDIA, SNRPD2, CRIPT, AGTRAP, ENSG00000261437, ACTN1-DT,
LANCL2, RNU6-1055P, SSBP3, ENSG00000214439, ENSG00000241622, AC010327.5, RNF180, ZNF672, CDC27, CEP70, NPHP3-AS1, PURG, SP140, ENSG00000268400, EEIG1, SLC66A2, MTCO3P12, RCN1, DNM1, TUBGCP5, SLC27A1, CCNG2, C1orf53, CCDC28A, RAP1GAP2-AS1,
JKAMP, ENSG00000227671, RWDD2A, LINC01564, ZC3H11A, TMEM70, SENP8, ROBO1, TPI1, SLC35B1, GPR156, ROCK1, DCTPP1, PRDM11, NKRF, MORN4, LINC01359, ORMDL1, ENSG00000282381, PLSCR1, CPAP, MIF4GD-DT, RIOX2, POFUT4, HSD11B2,
DTNB, AC013394.1, SHQ1, PARG, C12orf76, MEAK7, BOP1, CPT1A, TMEM147, SNORD84, EXOSC4, SEC22B, ENSG00000236617, SQLE-DT, PIEZO1, GATD1, VARS1, ARPC4-TTLL3, FAM90A10P, LY6G5C, CHAF1A, CEP131, ENSG00000279777, SCML1, AZIN1,
PNN, DCTD, PPP1R3E, ENSG00000250749, XPC, ANXA2R, ENSG00000280426, USP31, UBE2J1, RNA5SP334, TP53, DTX3L, RPS5P8, TJAP1, NMNAT2, ANXA6, KCTD21, AKTIP, TXNL4B, MGAT3, TCF19, TRMT10A, ZNF239, BNIP5, ENSG00000283635,
LINC00689, TRA2A, ZFP69, RHCE, AMMECR1LP1, CYBRD1, PRPF38A, PARPBP, ENSG00000269741, C2orf15, LOC100287290, MAP3K9, UNC50, LDLR, ZC3H4, PRELID1, CCDC171, TUBB2A, UBXN7, SULF2, BAHD1, CRADD, LRATD1, VPS25, CTPS1,
KCTD20, PAF1, EXOSC8, MTCH2, ZDHHC13, LOH12CR2, CHMP2B, CASD1, CEP104, GDPGP1, METTL4, ZNF93, ENSG00000225234, AGPAT4, RASSF4, SLC39A9, POU3F2, DNAAF3, SPTSSB, ELOVL7, HSCB, TCF25, SYNE4, KANK2, H2AJ,
MIR6508, SENP1, DTD2, HMGB1, MYCBP, THAP2, CUL4A, TEX2, RTRAF, NFATC4, ENSG00000270344, ENSG00000268163, PANK1-AS1, ENSG00000253720, HBP1, NDUFS2, ENSG00000277583, ENSG00000268510, VPS37D, ETV5, RICTOR, PRKD3-DT, ACOX1, RASL11B, PRR12,
VCAN, AC110769.1, PHLDB3, LINC02583, ZFPM2, RUMY2, ENSG00000267278, RPL37P14, H4C16, CHD2, GALNT7, KCTD13, RIMOC1, CDIP1, ZNF436, DDX39A, NME1, OFD1, ERCC6, ENSG00000279539, KLHL42, ZNF485, AC016773.1, TBCK, SBNO1-AS1,
ENSG00000267986, SLC9C1, ASCC3, RPS3, FBXL19, KCNJ12, ADAT3, SH3YL1, IFT38, ENSG00000259498, DDX46, SIK3, SNRK, COA7, KBTBD2, SYT16, ETV6, LINC01433, ABHD17C, ZDHHC6, KLHL20, RAB21, TSNAX-DT, PGK2, TRMT13,
XXYLT1, ST6GAL1, USP24, GGT1, POLR1A, SLC19A1, RFX3, ZSCAN25, DYNC1LI1, AC010997.5, CAPN15, STAT3, ZNF251, RNU2-17P, ENSG00000259066, AC118553.1, TMEM50B, TRPV3, MIR3181, HCFC2, PUS1, ENSG00000255513, GGA2, ENSG00000257681, LMNTD2,
PHOSPHO1, SEL1L3, CD22, ZNF713, STX6, IFFO2, TBC1D4, AP002770.1, SYNJ1, GOLGA5, TGFBI, TGFB1, RAB5A, HLA-F-AS1, AL023803.3, DMWD, NIF3L1, RBM15, AURKA, ZNHIT3, ENKUR, CPOX, PLEKHG1, ENSG00000278144, TSG101,
ENSG00000260992, PHTF1, GON4L, ENSG00000225981, FAM24B, TBC1D8B, ENSG00000228928, MRPL27, STRADB, AC026691.1, TENM2, CDK4, PI16, FOSL2, POLR2J2-UPK3BL1, UIMC1, ERICH6-AS1, MFAP1, TEN1, STAT5B, CWC25, EML3, TMED3, PTPN1, COL9A2,
CNTLN, DLGAP4, SSR1, ZBTB39, FKBPL, GLS2, KCNF1, ABCB9, TSSK3, RPL10, NUP205, MPHOSPH9, E2F3, CELF6, ZEB1, PREPL, CMTR2, NPHP4, CLCN6, CHST2, DPY19L4, PSEN2, PPP1R27, ENSG00000269859, PDGFC,
TRNP1, ENSG00000232298, ARMH1, DNAJC12, IGDCC4, ZNF833P, DENND10, PRELID3A, IQCH-AS1, AC132872.1, DAXX, SGSH, BLTP2, DAP-DT, RND1, NOXA1, PPM1B, CACTIN, HSPA2-AS1, ERCC4, BRWD1, NR4A1, RASIP1, UBQLN1, ENSG00000253603,
ZNF432, USP9X, SCO1, STARD7, TLCD3A, FUBP3, SAXO2, SNX6, RAF1, ENSG00000188086, ZNHIT1, PPP4C, IPO7, DDA1, DXO, ILF3, ENSG00000230138, MIR3178, JAKMIP1, ADPRM, PRMT2, USP21, ZNF526, ENSG00000272205, TMEM218,
AC110285.6, RNVU1-3, LTAP1, ZFAT, PPIL4, SMARCD1, RRP1, ARMCX5-GPRASP2, TIMP1, ZNF236-DT, HAVCR2, LENG9, RTN2, ZC3H15, PPM1M, TMEM30A-DT, AC006974.1, TRAF4, USP1, EPN1, BIRC3, ZNF610, RECQL5, RAP1B, ATG10,
ENSG00000137843, AL512380.2, SNX24, TRNAU1AP, EN2-DT, GUSBP1, MLX, SNORD48, BLM, EXOSC3, KDM6B, TMEM87B, C2CD2L, TATDN1, RFESD, LOC101926907, AL592166.1, EIF4G2, EPC1-AS1, EMC3, MYLIP, SEH1L, IFTAP, MZT2B, ENSG00000282996,
DVL3, ENSG00000235058, ADAMTSL4, NBPF15, CNIH1, UBE3D, LOC124903523, DAZAP1, TET1, CD274, CYP20A1, CNOT1, RALA, RPS6KA5, KDM4A, TDRKH-AS1, SUSD4, GABPA, TEF, TMEM185B, ENSG00000225938, CRAT, RNASEH1, GABPB2, NSMAF,
RTKN, EXOC3, BRINP2, AL354794.1, GBA1, ITPRID2, GORASP2, ETAA1, SPRYD3, LRIG3-DT, ZBED8, SMG7-AS1, SNHG4, ENSG00000283117, DHRS3, SEC24A, TMEM161B, HUWE1, SPAG7, BSCL2, PNPT1, ENSG00000264300, GTF2B, ATP8B3, ATXN7L3B,
VDAC2, AC108142.1, ENSG00000214759, CTNNBIP1, TRIM14, TTC14-DT, MRPL53, CXCL16, HIGD2A, DIS3L2, CT75, ENSG00000230056, DDX60, C6orf47, YWHAG, ZNF708, AC142472.1, ZNF542P, ENSG00000275294, ATP5MC1, MIR4654, LOC100422399, AC110285.5, WWP2, DUBR,
LMBRD2, NT5C2, UBE2H, PLIN2, FAM169A, IRF7, VIPR1, ENSG00000268133, RSL1D1, ZNF407-AS1, C1orf198, RPS4Y1, EVA1A, WDR20, ENSG00000228917, PNPLA3, BAZ1B, CENPI, PIERCE1, GCAWKR, SHB, NSUN5, ENSG00000219993, AHRR, CKLF,
ASCL4, TMEM87A, ENSG00000267383, ENSG00000267280, GNRHR2, ENSG00000251203, HHEX, VPS26A, RN7SL769P, KDELR3, DPH5-DT, LOC107984948, AL352984.1, HTT-AS, UBXN1, PPIL1, ANP32A, HSPA12A, KDM7A, ABCC3, AC012676.3, SLC25A33, RABEP2, JMJD7-PLA2G4B, KIZ,
NISCH, TACO1, NIT1, ID1, TNFSF13, PIK3R4, AC067750.1, FNTB, SETBP1, SLC35E3, ZNF420, PDE7A, MIEN1, ATG2A, BCL2L11, ODAD4, SNHG25, AL392046.1, CCNE2, ZCRB1, ENSG00000258881, PCOLCE-AS1, PHKB, AC016737.2, AC099508.1,
CCNK, ENSG00000233058, PCYOX1, AUNIP, STK11IP, IL11RA, TIGAR, NPHS1, LOC124904048, GINS3, TXNDC17, PIK3C2B, KRTAP5-14P, ENSG00000115239, MORN1, PPP3CA-DT, ANKAR, ENSG00000216775, ENSG00000269514, CCDC191, HEXB, AC011498.1, PI4KA, SNX8, SERPINF1,
CBFB, TMCO1, NUP153, PIK3R1, AL683887.1, ACSF3, TAF6, RAB3GAP2, MIR4664, CCT3, CCDC14, ENSG00000283000, MTND1P15, DNAL4, TEFM, MUL1, MSL2, CDHR3, CDKN2AIP, USP33, GAPVD1, ENSG00000254635, ENSG00000250346, CARNMT1, NOL10,
RGS14, SAP30, DUSP2, ENSG00000259755, ENSG00000244313, DNAJC2, TUBGCP6, IDH1, ZNF232-AS1, ZC3H8, ENPP4, PTCD3, JDP2, NSMCE1, ENSG00000260000, LOC124900275, CSNK2B, EIF4A3, C4orf54, KIF11, STRAP, ENSG00000236107, SPG11, IPO8, UNG,
EED, NUP62, CHPF2, ENSG00000274836, ENSG00000215838, TMEM80, CCDC28A-AS1, WNK2, PTPDC1, SP110, LETM1, MFSD1, FAM156A, TYW5, UHMK1, ENSG00000259522, SMC4, ICAM4-AS1, CEMIP2, ENSG00000238287, MINPP1, ZNF75A, NOA1, ELMO2, TNFRSF10B,
ENSG00000233937, NCAPD2, AC080129.1, BCRP2, LRRC8C-DT, BRAF, LOC100419447, MYORG, ENSG00000236936, CC2D1B, ENPP3, ATF7, DGUOK, CHKB, SORBS3, MSANTD3, CDC37, FIGNL1, AC040914.1, IER3IP1, AJUBA, SLFN5, MCM7, ATP6AP1, FBXL12,
NABP2, ABHD2, TAGLN2, USP36, CGGBP1, PORCN-DT, LINC01623, TMEM11, ROCK2, FOXP1, ABCA5, ZDHHC16, ACAD8, GIPC1, BBIP1, DNAJC13, UBE2L5, DDR1, RPL21P7, ENSG00000273269, ENSG00000254271, ENSG00000244479, BBS9, ENSG00000176700, PIBF1,
DCAF7, SNX18, OR1AB1P, TRMT5, PXYLP1, SNTB2, LRATD2, LINC02250, AKT1, TMEM265, MARS1, CTBP1, ENSG00000248925, AC007834.1, FBL, RNU6-1160P, VPS37B, LOC124904795, NAPEPLD, CEPT1, MINK1, PABPC4, CCNT1, ZNFX1, AL133243.3,
FAM20B, ZNF121, RAB33B, FNDC3A, SERPINB1, GIT2, DUSP11, SIMC1, RPS19, SFT2D2, ACAD9, SLC8B1, FAM133B, ENSG00000260806, APRG1, NEUROG2, UQCRC2, UBTD2, ENSG00000246250, PLEKHA4, FAM174A-DT, KLK10, PAN3, ZRSR2, ENSG00000272853,
PNCK, SCARNA16, MRPS31P5, CDYL, LINC01278, VPS9D1, RPS14, ENSG00000259799, SP140L, DHRS1, ENSG00000225914, UBE2Q2, NFE2L1-DT, FTSJ1, EXOSC10, AC064836.3, SOCS2-AS1, ENSG00000279363, UQCR10, CSNK1E, MTG2, DRC12, KRT7, FOXRED1, ENSG00000245768,
ENSG00000261459, GATAD2B, LRRC8E, CDK5, MAPK8IP2, CCDC47, USP42, SP1, AFG3L2, TTC16, XKR9, HAGH, SC5D, FOXRED2, TMEM69, SNORA21, MBD3, MYD88, OSGEPL1, ZNF460, MIR1205, DESI1, KCTD3, PATL1-DT, AIMP2,
ZCCHC17, DMXL2, ENSG00000273154, SCAF4, PTGES2-DT, HDGFL2, CPEB2-DT, ZNF66, SPATA20, GAGE13, TMEM106B, POLR2J4, ADPRHL1, TMEM14B, RPL21P25, TEAD3, ENSG00000262001, IL12B, ENSG00000249590, KNCN, PNO1, HDAC4-AS1, LINC02569, H2BC18, KLHL35,
DFFB, RNF138, TIGD3, TRAPPC2, HOMEZ, ENSG00000231294, DHX58, ASPSCR1, TIGD6, CDC6, KIF2A, CDK13, PSMA4, AC004908.2, ZNF22-AS1, PPP1R1B, MYL12A, NFKBIL1, MED9, MYO1B, ENSG00000269054, AC005779.2, PSMC2, STPG2, MTFR2,
SDHC, WDR45, ENSG00000250159, AC114271.1, ENSG00000256950, RGP1, AL139424.1, AC114488.3, KLHL27, NUP54, PATZ1, ENSG00000271099, SERP1, MDFIC, ENSG00000228643, EIF4A2, SNHG3, MAP1S, TTC41P, BTN2A2, AC121338.2, WDR31, CENPL, PACRGL, AC239799.1,
LOC100507250, LOC107986277, GGT7, SUCLA2-AS1, UBE2L3, NACA, DENND5B-AS1, ENSG00000256861, ENSG00000261759, WHAMM, PCLAF, CEACAM21, HACL1, AC067930.1, TGFB2, RAB15, AC013565.3, ENSG00000279781, SNORD3J, PLCL1, SFT2D3, TRIM13, ENSG00000233509, PDE4DIP, CAPZA1,
UTP25, AC091271.1, TMEM59, ENSG00000214020, AC139530.1, CYB5D1, TCP11L1, RPS6, LTBP1, PELI3, METRNL, GPHRB, CAPZB, GDF15, KCNK5, ENSG00000261487, DNPEP-AS1, CUL7, ENSG00000282995, MYG1, SNORD55, NDUFB9, ENSG00000258692, CNOT6L, LINC00601,
IFIT5, ENSG00000259685, MIR4500HG, BLOC1S5, ADO, PSD4, MKNK2, RNVU1-6, RADX, MED21, TLE2, HERC1, MAP4K3-DT, AC134349.1, COA6-AS1, DNAJB9, ENSG00000261485, SLX4, ENSG00000270605, EPS8, NCAPH2, ANKRD23, ZNF546, NHERF1, ACAA2,
ENSG00000188002, LIX1L-AS1, PRRC1, MRPS5, ENSG00000274934, AC068580.1, JPT2, EOLA2-DT, TLK1, RPLP1, IL6, GRHL2, DHDDS, MIR3661, FAT1, DYNC2H1, LINC00885, VPS72, COL6A2, ANKLE1, HDAC4, HIST1H3C, SLC7A5P1, TIMMDC1, PHACTR4,
AC134682.1, ENSG00000240429, ENSG00000268643, ENSG00000130703, DBIL5P, MCTP2, ANKFY1, MATCAP1, ENSG00000214826, SNX9, VPS13A, ETFRF1, MPDU1, ALKBH1, AC022364.1, EXOC5, DCBLD1, SHLD3, DPP7, RCAN3, STAG3L3, LTB4R, PROM2, BNC2, LONP1,
TBP, GSK3A, AL589990.1, RBBP4, SF3B2, SYVN1, SNORA7A, AC006974.2, ZNF511-PRAP1, PPA2, TMEM209, ZNF665, PPP1R36, EID2B, UBE2K, TASP1, BFAR, PRR4, ENSG00000226226, AL138831.2, IL17RC, ZNF211, SLC9D1, AC084211.1, ASNS,
MTMR9, HIGD1A, PRAME-AS, POLD2, VWA8-AS1, NDUFA9, ENSG00000273472, GLG1, SLCO4A1-AS1, ATCAY, ANKRD16, ENSG00000189002, LAMC2, EI24, ENSG00000259347, DFFA, LAMA5, SELENOI, RN7SL2, HSD17B1-AS1, UBR5, BRME1, SRFBP1, TRAPPC8, GOLPH3,
GAS1, ZFP36L1, CTDP1, FCHO1, AC008686.1, WDR36, CACNA2D3, TMEM210, RPA2, PCBP1, SP3, SNORA80B, DNAAF5, STAG1, HIBADH, ENSG00000270982, ENSG00000270711, TMEM40, ENSG00000228144, C19orf47, STAG3, PDIA5, FASN, THBS3, IRF8,
PTPN2, SPC25, BLTP1, CENPN, ENSG00000272172, PTPN11, DIPK1B, FRMD3, AP004609.1, MIR4727, CREB3L3, DDX56, PACRG, JTB-DT, HDAC9, SECTM1, FAM120B, SMIM2-AS1, LOC124906002, ENSG00000283208, USP46, TANGO2, ENSG00000255121, SCUBE2, ZNF562,
NOCT, MANF, METTL26, LINC00667, TYW2, RBM7, NDUFS7, KRTCAP3, AC116021.1, ZNF169, DNASE1, NKAIN4, HEMK1, CARMIL3, PLPBP, AVPI1, GGNBP2, CDS1, VAV2, RHEX, ENSG00000258653, BICRAL, SCYL3, MAPK12, IRF9,
G0S2, CDKN1B, NKTR, PRKCQ, YBX1, GFUS, ZBTB49, ENSG00000267475, CHD6, PRPF40A, MAPK6-DT, TRNT1, EXOSC6, PIGL, CDK7, YIF1A, AKAP19, ENSG00000225975, ZNF558, PLIN3, NRARP, EIF4G1, LXN, REL, AP001267.1,
INCA1, TMED8, ABCG4, PLLP, ENSG00000271727, ECH1, ADAM17, RTTN, SORT1, MBTD1, ELP4, SCAF8, COX6C, HEATR1, CHCHD3, ACO2, DCLRE1C, PLD3, ZBTB33, ISCA1, ENSG00000266904, HERPUD2-AS1, DOK7, THAP7, ENSG00000270604,
BUD31, CUL9, ZNF250, PTGES3, ENSG00000256030, PLPP2, NHSL3, DNAJA3, VDR, CGRRF1, CCPG1, ENSG00000253618, LMTK3, CPM, EIF3F, SEC14L1, NANOS3, DHDH, MTM1, RPSA, PPFIBP1, RN7SKP175, CFAP298, DOLPP1, AC087239.1,
UBC, FLRT3, AC021016.3, BMS1P4-AGAP5, LINC03014, BKGD, C2CD5, ENSG00000256982, TNFRSF1B, MAPRE1, CDADC1, WNT5A-AS1, TMEM168, SNAPC5, ABI1, ANKRD49P2, MT1H, RMC1, KCTD16, SERINC1, ENSG00000275359, HSP90AA1, PDZD7, RNMT, HNRNPLL,
ENSG00000261242, TMEM186, PSMG4, VTRNA1-3, ENSG00000279119, JAGN1, PORCN, RPL39L, LINGO1, ZNHIT6, AP003715.1, KSR1, TNRC18, CENATAC, RECQL, ENSG00000235513, OTULIN, NTRK2, CREB1, SEPTIN9-DT, XIST, DOCK7, ZSCAN30, BTNL9, MTMR2,
TLE5, WDR82, SAXO1, NDUFA12, KCTD19, PHAF1, EHHADH, PLIN4, AC007731.3, AL356652.1, DNAJC18, PWP1, ZNF493, LOC100287808, FIRRM, RALGPS1, ENSG00000279430, LOC124900339, ZNF140, BRMS1L, NOL9, ENSG00000267737, SERTAD2, LAMTOR5-AS1, USP2,
VMP1, ENSG00000232022, BABAM2, RAPGEF5, CDK2, AC092720.1, ENSG00000279369, MOGS, REEP5, SCAF11, IL17D, ENSG00000225727, TRUB1, HMGB3P22, TTC4, SARM1, GIPC2, MCM2, ENSG00000246334, LMAN2L, FAM43A, MKNK1, NDUFAF6, TUBA1C, IPMK,
ZNF839, ENTPD6, FUCA2, RORA-AS1, GORASP1, SCML2, DYNLT4, ARID2, ENSG00000224358, SLC10A7, MAT1A, ENSG00000266473, ENSG00000184220, UPF3A, SMIM10, LILRA4, ARHGAP21, MFSD8, PHKA2, CCDC66, PTGDR2, RAB30, PGM5P2, HMGXB3, TRIM59-IFT80,
USP34, SNHG12, ENSG00000275674, NRBP1, ZBTB1, ARFGEF1-DT, RNFT2, THYN1, PSMA3, COQ10B, CHTF8, SGCE, SEPTIN1, EIF3E, LINC03011, ENSG00000279691, AL358115.1, CD44, FKBP15, ETNK1-DT, HDIP1, PPDPF, ATP13A3, AP001062.2, DEF6,
AP001269.4, ENSG00000158747, PRH1, ENSG00000260565, DHRS11, LOC100506235, ZHX3, STAG2, EEF1E1, LRP2BP, MROH7, ENSG00000234695, AC051619.6, SGSM3, ENSG00000245910, YAE1, PTOV1, SPRY2, PPME1, PDE4A, CCDC78, TPM3, SYCE2, TSEN15, ENSG00000236318,
ENSG00000233396, RPL21, DRC10, ENSG00000268364, GLTP, PRPF40B, CCDC148, LINC00639, C9orf85, TLN1, NEK10, LOC124905013, ENSG00000268564, RNA5SP482, SPRING1, GLCE, ENSG00000234509, RAB11B, ENSG00000269533, CYB561D2, XIAP, ZBTB41, PI4KB, MEGF8, SMAD5,
MOB3C, HNRNPH2, MYH9, PHKG2, CLK1, PARD3, CEP78, ACOT2, TMEM39A, COL11A1, PABIR2, RAD51B, MAPT, PLEKHA8, RAVER2, ZNF586, LSM14A, PIGW, ZNF433, RBM42, AC013731.1, CDC123, ZRANB2-DT, PSIP1, MAT2A,
LRRC8A, LSM7, RABEP1, FZD4, ENSG00000141979, PGM2, FAM229B, C1QTNF6, ECHDC2, MRPL38, GNAI3, PIGN, ENSG00000274259, AC009495.3, NDUFA5, MIR4286, CAT, ATG16L1, SET, MAPKAP1, H2AC17, KIF22, LINC01116, CDK6, AP001363.2,
ZDHHC24, SELENOF, ATOH1, FBLN7, ADAMTS15, HROB, RNY4, PIGT, TSC22D2, AL591845.1, RGS19, SEPTIN7P2, SMG1P3, MARCHF3, PIGZ, LDAH, TPP1, ZNF8, PDS5A, RUVBL1, GFM1, ENSG00000249209, VEPH1, MECR, MYRIP,
SEC61A1, PTPN21, CDC73, CSF1, ROMO1, IPO9-AS1, RPL23AP79, ZSCAN32, SRF, ABCC11, MAP3K21, BACE2, AOC1, LRP3, VRK3, AL355472.2, ITPR1, CORO1C, DTYMK, DYNC2I1, SERPINB8, KCTD9, LYSET, NARS1, LOC105372480,
POLA2, CENPBD1P, ZWILCH, CEP162, ZNF850-DT, RANBP2, FBXO34-AS1, CCNP, PPP1R37, DNAJB5-DT, CLMB, PCMT1, SRD5A3, WDR54, AC027243.2, SUGCT, ANKMY2, EGR3, STXBP4, POLR2H, DUS1L, NDUFA10, GK5, C12orf42, TSLIG2,
H3P7, ECHDC3, AC022098.4, LARP4B, ENSG00000267676, AP005329.3, C19orf81, POGK, WDR25, LOC100131496, ATP6V1C1, ZNF787, ENSG00000171570, MIS18BP1, ERVK3-1, RBM34, AP001107.3, BOC, WLS, ZNF268, IRGQ, ANKHD1-DT, DDX59-AS1, WASHC2C, RGMB,
ENSG00000235214, ENSG00000261884, MRPL9, CYB5R1, ARHGEF26-AS1, PHF19, KPTN, BBLN, RCAN1, TDRD5, DONSON, GSK3B, UBR3, DPH7, RNF32, VPS11, ENSG00000283515, TSPAN4, AC022146.2, CETN2, GMPR2, RAB8A, ENSG00000254099, EGLN3, PHC2,
EPHB3, LOC101927793, ZNF217, ATP6V0E1, ING2, SS18L1, CDV3, CTSH, SAR1B, PROSER1, COL6A4P1, RNA5SP146, KPNA5
